Organism: Caenorhabditis elegans
Source: Alliance of Genome Resources disease annotations
Evidence codes: IEA electronic annotation

Associated genes (1):
- sta-1 (Signal transducer and activator of transcription 1): implicated via orthology, IEA based on STAT1 (Hsa)

Disease: immunodeficiency 31A
A primary immunodeficiency disease characterized by impaired response to IFNG but not to INFA or IFNB resulting in increased susceptibility to mycobacterial infection that has material basis in heterozygous mutation in the STAT1 gene on chromosome 2q32.2.
Identifier: DOID:0111945
Synonyms: IMD31A; immunodeficiency 31A, mycobacteriosis, autosomal dominant; Mendelian susceptibility to mycobacterial diseases due to partial signal transducer and activator of transcription 1 deficiency; Mendelian susceptibility to mycobacterial diseases due to partial STAT1 deficiency; MSMD due to partial signal transducer and activator of transcription 1 deficiency; MSMD due to partial STAT1 deficiency
Parent terms: is a autosomal dominant disease; is a primary immunodeficiency disease
